Organism: Sus scrofa
Source: Gene Ontology annotations
Aspect: molecular function
Evidence codes: IBA biological aspect of ancestor; IEA electronic annotation

Genes annotated directly (2):
- CLCN4: enables, IEA
- TMC4 (transmembrane channel like 4): enables, IBA

Genes annotated directly: enables, IEA; IBA (5):
- CLCN5
- CLCN6
- CLCN2
- CLCNK
- CLCN1

GO term: voltage-gated chloride channel activity
Enables the transmembrane transfer of a chloride ion by a voltage-gated channel. A voltage-gated channel is a channel whose open state is dependent on the voltage across the membrane in which it is embedded.
Identifier: GO:0005247
Synonyms: voltage gated chloride channel activity; voltage-dependent chloride channel activity
Parent terms: is a chloride channel activity; is a voltage-gated monoatomic anion channel activity
